Organism: Homo sapiens
Source: miEAA, GO Annotations indirect mature

microRNAs (14):
- hsa-miR-197-3p
- hsa-miR-769-5p
- hsa-miR-6758-5p
- hsa-miR-588
- hsa-miR-4716-5p
- hsa-miR-3187-3p
- hsa-miR-4701-5p
- hsa-miR-4781-3p
- hsa-miR-615-3p
- hsa-miR-6856-5p
- hsa-miR-4435
- hsa-miR-6732-5p
- hsa-miR-548s
- hsa-miR-193b-5p

microRNA set: galactosylgalactosylglucosylceramidase activity (GO:0017041)
